Organism: Homo sapiens
Source: Harmonizome dataset InterPro Predicted Protein Domain Annotations
Set type: protein domain
Association: protein-protein domain associations by sequence similarity to domain signatures
Measurement: association by computational motif search

Genes (144):
MCM8, ABCC3, VPS4B, ATAD3A, RUVBL1, TOR2A, ABCA5, AFG2A, SRPRA, PSMC1, RAD17, ABCB4, ATAD3B, ABCB11, DNAH7, RAD51, ABCD4, ABCB5, KATNAL2, FIGN, PSMC4, CLPB, SNRNP200, CHTF18, PSMC2,
DYNC1H1, ORC1, RUVBL2, RFC1, SPAST, ABCC4, VWA8, NSF, DNAH9, DYNC2H1, ABCC12, PEX1, GPN1, VPS4A, ABCC1, ABCB9, NAV2, ABCC9, ABCC5, ORC4, MCM9, RAD51D, ABCA6, AFG2B, RFC3,
RFC4, KATNA1, MMAA, ABCF2, ABCD3, ABCA10, ABCB10, ABCA13, MDN1, KATNAL1, LONP1, ABCA2, ABCD2, BCS1L, ATP5F1B, HELZ2, FIGNL1, ABCG1, ABCB7, NTPCR, ABCG5, DNAH2, TAP2, TRIP13, DNAH6,
NVL, RIGI, DNAH12, ATAD1, PSMC6, ABCC10, ABCG2, ABCA9, ABCB6, CDC6, FIGNL2, ABCD1, DNAH8, WRNIP1, ABCC11, DNAH11, ABCA12, ABCB8, MCM4, VCP, TOR1B, DNAH5, DHX15, ABCA7, ABCE1,
ATAD2, PSMC3, NUBP1, DNAH3, ABCF3, NAIP, ABCA1, SRP54, ABCA8, MCM3, TOR4A, CFTR, MCM7, RAD51C, ATAD3C, PEX6, ABCC8, ASCC3, RAD51B, ATAD5, YME1L1, NAV3, RFC5, PSMC5, AK9,
RNF213, SPG7, ABCC6, TAP1, ATAD2B, NAV1, IGHMBP2, AFG3L2, CLPX, DMC1, ABCA4, ABCG4, ABCA3, RFC2, ABCC2, ABCB1, ABCF1, LONP2, DNAH10

Gene set: AAA+ ATPase domain
Link: https://www.ebi.ac.uk/interpro/entry/IPR003593
